Compound: CALCITONIN
Species: Homo sapiens
Database: DGIdb

Targets (6):
- BGLAP (bone gamma-carboxyglutamate protein): NCI
- BIRC5 (baculoviral IAP repeat containing 5): NCI
- CALCR (calcitonin receptor): agonist; ChEMBL, TdgClinicalTrial
- PCSK1 (proprotein convertase subtilisin/kexin type 1): NCI
- PTH (parathyroid hormone): NCI
- SPP1 (secreted phosphoprotein 1): NCI
